# HP_ABNORMAL_URINARY_PURINE_LEVEL

Organism: Homo sapiens
Source: MSigDB 2026.2.Hs, Human Phenotype Ontology

Abnormal urinary purine level. Any deviation from the normal amount of a purine compound in the urine. Purines are aromatic heterocyclic compounds containing a purine moiety, which is formed a pyrimidine-ring ring fused to an imidazole ring. Two of the four deoxyribonucleotides (deoxyadenosine and deoxyguanosine) and two of the four ribonucleotides (adenosine, or AMP, and guanosine, or GMP) are purines. []

Members (8):
ADSL, APRT, ATIC, MOCOS, MOCS1, MOCS2, MOCS3, PNP

Exact source: HP:0033161
